Organism: Mus musculus
Source: Mouse Genome Informatics, Mammalian Phenotype annotations of single-gene genotypes

Genes whose perturbation gives this phenotype (7):
- Acadvl (acyl-Coenzyme A dehydrogenase, very long chain): Acadvl<tm1Vje>/Acadvl<tm1Vje> PMID:16199475
- Acta1 (actin alpha 1, skeletal muscle): Acta1<tm1Jll>/Acta1<tm1Jll> PMID:12138199
- cab (cardiac abnormality): cab/cab PMID:3856887
- Crtc2 (CREB regulated transcription coactivator 2): Crtc2<tm1.1Khk>/Crtc2<tm1.1Khk> PMID:19583954
- Gys1 (glycogen synthase 1, muscle): Gys1<Gt(OST33395)Lex>/Gys1<Gt(OST33395)Lex> PMID:15282316
- Ppp1r3c (protein phosphatase 1, regulatory subunit 3C): Ppp1r3c<tm1Ars>/Ppp1r3c<+> PMID:12727934
- skimp: skimp/skimp PMID:12152619

Further genes annotated to more specific terms (60):
Abcb11 Abcg2 Acacb Adcyap1 Adra1b Bcs1l Cav1 Ccr5 Cd36 Cebpa Cyth3 Dgat2 Dnajb9 Epm2aip1 Fabp3 Foxo1 Fstl3 Gbe1 Gck Gckr Gyg1 Gys2 Il6st Insr Irs2
Klf15 Lipe Lmna Mad2l1bp Mark3 Mir122 Mrap Ninj2 Opa3 Osmr Pcca Pck1 Pdk4 Pex1 Pex11b Pik3c2g Pik3cb Plau Plin5 Ppara Ppp1r3a Ppp1r3g Prkaa2 Prkab2 Prkag3
Rps6ka3 Samd4 Sc5d Slc2a4 Slc30a10 Slu7 Twist2 Wdfy2 Whrn Zbtb20

Phenotype: decreased glycogen level
less than the normal concentration of a readily converted carbohydrate reserve, found in most tissues of the body, especially liver and muscle
Identifier: MP:0005439
Synonyms: reduced glycogen level
Parent terms: is a abnormal glycogen level
Child terms with annotated genes: decreased liver glycogen level (49); decreased adipose tissue glycogen level (2); decreased lung glycogen level (2); decreased muscle glycogen level (18)
